Alpha-L-iduronidase (IDUA)
Therapeutic Target Database, clinical trial target

Gene: IDUA
Class: Glycosyl hydrolase
EC number: EC 3.2.1.76
Function: extracellular exosome, lysosomal lumen, hydrolase activity, hydrolyzing O-glycosyl compounds, L-iduronidase activity, chondroitin sulfate catabolic process, dermatan sulfate catabolic process, disaccharide metabolic process, glycosaminoglycan catabolic process, heparin catabolic process

Drugs by highest clinical status
Phase 1/2: SB-318
Phase 1: RGX-111
